decreased cranial neural crest cell number
Mus musculus, Mouse Genome Informatics, Mammalian Phenotype annotations of single-gene genotypes

reduction in the number of neural crest cells (NCCs) originating in the anterior part of the developing embryo and residing between the mid-diencephalon and the forming hindbrain; cranial NCCs migrate dorsolaterally to form the craniofacial mesenchyme that differentiates into various craniofacial cartilages and bones, cranial neurons, glia, and connective tissues of the face; these cells enter the pharyngeal pouches and arches where they give rise to thymic cells, bones of the middle ear and jaw (mandible), and the odontoblasts of the tooth primordial; like their counterparts in the trunk, cranial NCCs also contribute to the developing peripheral nervous system, along with the pigmented cell (i.e. melanocyte) lineage

Identifier: MP:0012755
Synonyms: decreased cranial NCC number; reduced cranial NCC number; reduced cranial neural crest cell number
Parent terms: is a decreased neural crest cell number; is a abnormal cranial neural crest cell morphology

Genes whose perturbation gives this phenotype (2):
- Nedd4 (neural precursor cell expressed, developmentally down-regulated 4): Nedd4<Gt(XA209)Byg>/Nedd4<Gt(XA209)Byg> PMID:24080509
- Efnb2 (ephrin B2): Efnb2<tm2Sor>/Efnb2<tm2Sor> PMID:17223098
